negative regulation of transcription by RNA polymerase II
Candida tropicalis MYA-3404, Gene Ontology annotations

Any process that stops, prevents, or reduces the frequency, rate or extent of transcription mediated by RNA polymerase II.

Identifier: GO:0000122
Synonyms: down regulation of transcription from RNA polymerase II promoter; down-regulation of transcription from RNA polymerase II promoter; downregulation of transcription from RNA polymerase II promoter; inhibition of transcription from RNA polymerase II promoter; negative regulation of transcription from Pol II promoter; negative regulation of transcription from RNA polymerase II promoter
Parent terms: is a regulation of transcription by RNA polymerase II; is a negative regulation of DNA-templated transcription
Regulates: negatively regulates transcription by RNA polymerase II
Aspect: biological process
Evidence codes: IEA electronic annotation

Genes annotated directly: acts upstream of or within, IEA (22):
- ASH1 (DNA-binding transcription repressor)
- CTA26 (Cta26p)
- CTRG_03022 (uncharacterized protein)
- CTRG_05638 (uncharacterized protein)
- EFH1 (KilA-N domain-containing transcriptional regulator EFH1)
- GLN3 (nitrogen-responsive transcriptional regulator)
- HAP43 (Hap43p)
- NRG1 (Nrg1p)
- OPI1 (transcriptional regulator)
- RFG1 (HMG domain-containing transcriptional repressor)
- RFX2 (Rfx2p)
- SFL1 (Sfl1p)
- SFP1 (zinc-coordinating transcription factor)
- SFU1 (Sfu1p)
- SIN3 (transcriptional regulator)
- SKO1 (Sko1p)
- SNF2 (SWI/SNF catalytic subunit)
- SSN3 (cyclin-dependent serine/threonine protein kinase)
- STB5 (Stb5p)
- TCC1 (Tcc1p)
- ZCF21 (Zcf21p)
- ZCF32 (Zcf32p)
